PCAT6 (Homo sapiens): relations recorded in curated interaction databases

PCAT6 interacts with EZH2 (BioGRID) [PMID 30314898].